Organism: Homo sapiens
Source: Gene Ontology annotations
Aspect: biological process
Evidence codes: IEA electronic annotation

Genes annotated directly (1):
- GJA5 (gap junction protein alpha 5): involved in, IEA

GO term: vasomotion
The rhythmical contraction and relaxation of arterioles, observed as slow and fast waves, with frequencies of 1-2 and 10-20 cpm.
Identifier: GO:1990029
Parent terms: is a circulatory system process
